urate biosynthesis/inosine 5,-phosphate degradation
Mus musculus, MouseCyc, ConsensusPathDB

Genes (9):
Impdh1, Impdh2, Nt5c1b, Nt5c2, Nt5dc2, Nt5e, Pnp, Pnp2, Xdh
